Organism: Homo sapiens
Source: Harmonizome dataset HuGE Navigator Gene-Phenotype Associations
Set type: phenotype
Association: gene-phenotype associations by automated GWAS curation
Measurement: genetic association by text-mining

Genes (20):
- DRD2 (dopamine receptor D2)
- SLC6A3 (solute carrier family 6 member 3)
- HTR1A (5-hydroxytryptamine receptor 1A)
- SLC6A4 (solute carrier family 6 member 4)
- MAOA (monoamine oxidase A)
- COMT (catechol-O-methyltransferase)
- HTR2C (5-hydroxytryptamine receptor 2C)
- TH (tyrosine hydroxylase)
- TPH2 (tryptophan hydroxylase 2)
- NRXN3 (neurexin 3)
- SCN9A (sodium voltage-gated channel alpha subunit 9)
- ESR1 (estrogen receptor 1)
- ANKK1 (ankyrin repeat and kinase domain containing 1)
- TPH1 (tryptophan hydroxylase 1)
- HTR2A (5-hydroxytryptamine receptor 2A)
- DRD4 (dopamine receptor D4)
- HTR1D (5-hydroxytryptamine receptor 1D)
- BDNF (brain derived neurotrophic factor)
- HTR1B (5-hydroxytryptamine receptor 1B)
- HTR3A (5-hydroxytryptamine receptor 3A)

Gene set: Borderline Personality Disorder
A personality disorder that involves a prolonged disturbance of personality function characterized by depth and variability of moods. (Human Disease Ontology, DOID_10930)
